Disease: supravalvular aortic stenosis
Species: Mus musculus
Database: Alliance of Genome Resources disease annotations
Description: An aortic valve stenosis that is characterized by a narrowing of the section of the aorta just above the valve that connects the aorta to the heart.
Identifier: DOID:1929
Synonyms: aortic supravalvular stenoses; supravalvar aortic stenosis; supra-valvular aortic stenosis; SVAS
Parent terms: is a aortic valve stenosis
Child terms with annotated genes: Williams-Beuren syndrome (24)
Evidence codes: IEA electronic annotation; TAS traceable author statement

Associated genes (2):
- Casq2 (calsequestrin 2): marker via orthology, IEA based on Casq2 (Rno)
- Eln (elastin): implicated, TAS (Eln<tm1Dyl>) PMID:9819363; TAS (Eln<tm1Dyl>) PMID:14597767 | implicated via orthology, IEA based on ELN (Hsa)

Further genes annotated to more specific terms (23):
Fkbp6 Fzd3 Eif4h Rcc1l Lat2 Bud23 b2b370Clo Rfc2 Dlg4 Src Ncf1 Gtf2ird1 Rfc5 Gtf2i Lox Clip2 Limk2 Nop2 Baz1b Nsun5 Fzd9 Dnajc30 Limk1
